Organism: Mus musculus
Source: Alliance of Genome Resources curated wild-type expression
Aspect: anatomical structure

Genes expressed here (2):
- Efemp2 (epidermal growth factor-containing fibulin-like extracellular matrix protein 2): (TS28, knock-in reporter)
- Fzd2 (frizzled class receptor 2): (TS28, RNA in situ) PMID:10903145

Structure: esophagus submucosa
Identifier: EMAPA:35325
Parent terms: part of esophagus wall
